Compounds and their targets, Probes & Drugs
Organism: Homo sapiens

PD168637: FBP1 (covalent; biochemical pActivity 5.69); REP (biochemical pActivity 5.66)
PD168673: FBP1 (covalent; biochemical pActivity 5.71)
PD234980: FBP1 (covalent; biochemical pActivity 5.72)
PD168624: FBP1 (covalent; biochemical pActivity 5.74)
PD234977: FBP1 (covalent; biochemical pActivity 5.77)
PD168618: FBP1 (covalent; biochemical pActivity 5.79)
PD168625: FBP1 (covalent; biochemical pActivity 5.8)
PD168630: FBP1 (covalent; biochemical pActivity 5.8)
PD168620: FBP1 (covalent; biochemical pActivity 5.89)
PD168672: FBP1 (covalent; biochemical pActivity 5.89)
PD168668: FBP1 (covalent; biochemical pActivity 5.9)
PD168647: FBP1 (covalent; biochemical pActivity 5.92)
PD168635: FBP1 (covalent; biochemical pActivity 6.0)
PD168622: FBP1 (covalent; biochemical pActivity 6.08)
PD168631: FBP1 (covalent; biochemical pActivity 6.08)
PD168633: FBP1 (covalent; biochemical pActivity 6.1)
PD168619: FBP1 (covalent; biochemical pActivity 6.21)
PD168667: FBP1 (covalent; biochemical pActivity 6.22)
PD168653: FBP1 (covalent; biochemical pActivity 6.25)
PD168658: FBP1 (covalent; biochemical pActivity 6.31)
PD137029: FBP1 (covalent; biochemical pActivity 6.52); PDK1 (covalent; biochemical pActivity 7.05)
FBPase-IN-1: FBP1 (covalent; biochemical pActivity 6.66); PDK1 (covalent; biochemical pActivity 5.96)
PD059997: FBP1 (inhibitor); FBP2 (inhibitor)
PD004359: FBP1 (inhibitor; biochemical pActivity 5.8); FBP2 (inhibitor)
PD168632: FBP1 (inhibitor; covalent; biochemical pActivity 5.8)
MB-07803: FBP2 (modulator); FBP1 (modulator)
N-Hexylphosphonate Ethyl Ester: FBPC (biochemical pActivity 5.45)
BC-1215: FBXO3 (inhibitor; biochemical pActivity 5.64)
Benzylpenicilloyl Polylysine: FCER1G (agonist); FCER1A (agonist)
GI-129471: FCER2 (biochemical pActivity 7.4); MMP1 (biochemical pActivity 7.7); ADAM17 (biochemical pActivity 7.01)
SYN-1327: FCGRT (biochemical pActivity 6.77)
g-PPT: FDFT1 (biochemical pActivity 4.7)
α-Hydroxy farnesyl phosphonic acid: FDFT1 (biochemical pActivity 5.64); FNTA (biochemical pActivity 8.28); FNTB (biochemical pActivity 8.28)
BPH-652: FDFT1 (biochemical pActivity 6.77; cellular pActivity 7.64); CRTM (biochemical pActivity 7.89; cellular pActivity 7.08)
Lapaquistat: FDFT1 (biochemical pActivity 6.96)
A-87049: FDFT1 (biochemical pActivity 7.43)
geranyl biphosphonate: FDFT1 (biochemical pActivity 7.45); GGPS1 (biochemical pActivity 5.0); FDPS (inhibitor; biochemical pActivity 4.7)
ZARAGOZIC ACID D: FDFT1 (biochemical pActivity 8.22)
ZARAGOZIC ACID D2: FDFT1 (biochemical pActivity 8.7)
PD216535: FDFT1 (cellular pActivity 5.29)
